# CCDC158

Organism: Homo sapiens
Source: miEAA, miRTarBase mature

microRNAs (15):
- hsa-miR-548aj-3p
- hsa-miR-5582-3p
- hsa-miR-516b-5p
- hsa-miR-548j-3p
- hsa-miR-1299
- hsa-miR-548ae-3p
- hsa-miR-378j
- hsa-miR-5706
- hsa-miR-548x-3p
- hsa-miR-548ah-3p
- hsa-miR-4782-5p
- hsa-miR-6839-5p
- hsa-miR-548aq-3p
- hsa-miR-1261
- hsa-miR-548am-3p
